# SRSF10 (serine and arginine rich splicing factor 10)

Organism: Homo sapiens
Source: RegNetwork

Targets (6):
YWHAG, TRA2A, SREK1, FUS, YWHAB, SNRNP70
